negative regulation of centriole replication
Homo sapiens, Gene Ontology annotations

Any process that stops, prevents, or reduces the frequency, rate or extent of centriole replication.

Identifier: GO:0046600
Synonyms: down regulation of centriole replication; down-regulation of centriole replication; downregulation of centriole replication
Parent terms: is a negative regulation of centrosome duplication; is a regulation of centriole replication; is a negative regulation of organelle assembly
Regulates: negatively regulates centriole replication
Aspect: biological process
Evidence codes: IBA biological aspect of ancestor; IDA direct assay; IEA electronic annotation; IMP mutant phenotype; ISS sequence or structural similarity; NAS non-traceable author statement

Genes annotated directly (7):
- KAT2A (lysine acetyltransferase 2A): involved in, IDA PMID:27796307; IEA
- CDK5RAP2 (CDK5 regulatory subunit associated protein 2): involved in, ISS; IBA; IEA
- SAXO6 (stabilizer of axonemal microtubules 6): involved in, IMP PMID:26337392; IEA
- KAT2B (lysine acetyltransferase 2B): involved in, IDA PMID:27796307; IEA
- BRCA1 (BRCA1 DNA repair associated): involved in, NAS PMID:12214252
- TRIM37 (tripartite motif containing 37): involved in, IMP PMID:23769972
- RBM14 (RNA binding motif protein 14): involved in, IMP PMID:25385835
